Gene set: pulvinus
Species: Homo sapiens
Database: Harmonizome dataset TISSUES Text-mining Tissue Protein Expression Evidence Scores
Description: A mass of large thin-walled cells surrounding a vascular strand at the base of a petiole or petiolule and functioning in turgor movements of leaves or leaflets. (BRENDA Tissue and Enzyme Source Ontology, BTO_0001783)
Set type: tissue
Association: protein-tissue associations from automated text-mining of biomedical literature
Measurement: association by text-mining

Genes (20):
NAA15, SPOCK1, ENTPD8, HTATIP2, ENTPD3, ACOT13, FH, ACO1, ENTPD1, PGD, CA12, DNAH8, ACO2, CALR, MDH1, RNASE3, HPR, ATP12A, ATP4A, GAPDH
